Gene set: Tonsil-L2-aDC1
Species: Homo sapiens
Database: Enrichr library Azimuth 2023
Set type: marker genes of a cell type
Resource: https://azimuth.hubmapconsortium.org/

Genes (9):
- GPR157 (G protein-coupled receptor 157)
- HSD11B1-AS1 (HSD11B1 antisense RNA 1)
- LAD1 (ladinin 1)
- G0S2 (G0/G1 switch 2)
- LAMP3 (lysosome associated membrane protein 3)
- TNNT2 (troponin T2, cardiac type)
- NRP2 (neuropilin 2)
- CD1E (CD1e molecule)
- NEURL3 (neuralized E3 ubiquitin protein ligase 3)
